Organism: Homo sapiens
Source: SynGO

Annotated genes (3):
- MTOR (mechanistic target of rapamycin kinase): PMID 15525761 (intacttissue, cultneuron, confocal, wb, rnai, antagonist, antibody)
- CPEB1 (cytoplasmic polyadenylation element binding protein 1): PMID 14697206 (intacttissue, field, generic, rnai); PMID 18716208 (intacttissue, field, chip, knockout)
- CPEB2 (cytoplasmic polyadenylation element binding protein 2): PMID 29141213 (intacttissue, cultneuron, confocal, generic, knockout)

Synaptic term: regulation of translation at synapse, modulating synaptic transmission
GO term: GO:0099547
